Organism: Homo sapiens
Source: Enrichr library Rummagene transcription factors
Set type: gene sets mined from supplementary tables of open-access papers
Resource: https://rummagene.com/

Genes (21):
APOL6 DDX60 DTX3L EPSTI1 GBP1 GBP2 GBP3 GBP5 IFIH1 IFIT3 IRF1 LAP3 OAS2 OAS3 PARP14 PARP9 SAMD9L TAP1 TAP2 TRIM21 UBE2L6

Gene list: PMC9513395-fonc-12-925537.nxml--STAT1 STAT1
Study: PMC9513395
